Organism: Danio rerio
Source: Gene Ontology annotations
Aspect: biological process
Evidence codes: IBA biological aspect of ancestor; IEA electronic annotation

Genes annotated directly (1):
- aldh1l2 (aldehyde dehydrogenase 1 family, member L2): involved in, IEA; IBA

GO term: 10-formyltetrahydrofolate catabolic process
The chemical reactions and pathways resulting in the breakdown of 10-formyltetrahydrofolate, the formylated derivative of tetrahydrofolate.
Identifier: GO:0009258
Synonyms: 10-formyl-THF catabolic process; 10-formyl-THF catabolism; 10-formyltetrahydrofolate breakdown; 10-formyltetrahydrofolate catabolism; 10-formyltetrahydrofolate degradation
Parent terms: is a 10-formyltetrahydrofolate metabolic process; is a folic acid-containing compound catabolic process; is a dicarboxylic acid catabolic process
